Gene set: PMC11351691__F4
Species: Homo sapiens
Database: Harmonizome dataset PFOCR Pathway Figure Associations 2024
Description: Hub proteins were obtained and verified by molecular docking (Pathway Figure Optical Character Recognition, )
Study: PMC11351691
Link: https://pfocr.wikipathways.org/figures/PMC11351691__F4.html
Set type: pathway
Association: protein-pathway associations extracted from figures in published literature
Measurement: association by literature curation

Genes (17):
- ABCG2 (ATP binding cassette subfamily G member 2 (JR blood group))
- AHR (aryl hydrocarbon receptor)
- BRAF (B-Raf proto-oncogene, serine/threonine kinase)
- BRD4 (bromodomain containing 4)
- CNR1 (cannabinoid receptor 1)
- CREBBP (CREB binding lysine acetyltransferase)
- CYP2C9 (cytochrome P450 family 2 subfamily C member 9)
- EGFR (epidermal growth factor receptor)
- F10 (coagulation factor X)
- IDO1 (indoleamine 2,3-dioxygenase 1)
- KDR (kinase insert domain receptor)
- NAMPT (nicotinamide phosphoribosyltransferase)
- P2RX7 (purinergic receptor P2X 7)
- PIK3CA (phosphatidylinositol-4,5-bisphosphate 3-kinase catalytic subunit alpha)
- PKM (pyruvate kinase M1/2)
- PTGS1 (prostaglandin-endoperoxide synthase 1)
- TLR4 (toll like receptor 4)
